Organism: Danio rerio
Source: Gene Ontology annotations
Aspect: biological process
Evidence codes: IMP mutant phenotype

Genes annotated directly (1):
- hnf1ba (HNF1 homeobox Ba): acts upstream of or within, IMP PMID:18945197

GO term: rhombomere 5 morphogenesis
The process in which the anatomical structures of rhombomere 5 are generated and organized. Rhombomeres are transverse segments of the developing rhombencephalon. Rhombomeres are lineage restricted, express different genes from one another, and adopt different developmental fates. Rhombomeres are numbered in an anterior to posterior order.
Identifier: GO:0021664
Parent terms: is a rhombomere morphogenesis; part of rhombomere 5 development
